# positive regulation of myoblast fusion

Organism: Xenopus laevis
Source: Gene Ontology annotations
Aspect: biological process
Evidence codes: ISS sequence or structural similarity

Any process that activates or increases the frequency, rate or extent of myoblast fusion.

Genes annotated directly (1):
- mapk14.S (mitogen-activated protein kinase 14 S homeolog): acts upstream of or within, ISS

Identifier: GO:1901741
Synonyms: up regulation of myoblast fusion; up-regulation of myoblast fusion; upregulation of myoblast fusion
Parent terms: is a positive regulation of syncytium formation by plasma membrane fusion; is a regulation of myoblast fusion
Regulates: positively regulates myoblast fusion
